Organism: Homo sapiens
Source: ChEA3 tissue library, osteoblast
Content: genes co-expressed with the factor in samples of this tissue

Co-expressed genes (300):
SERPINA10, DELEC1, RP11-9J18.1, ERVW-1, B4GALNT2, RP11-646I6.3, GTF2IP7, ARHGAP15, SMAD2, CYP46A1, ADAM32, RP11-467I20.4, C10orf53, FCRL5, CFAP69, ADH4, LECT2, RP11-98J23.1, SLC1A6, FBXO15, EFCAB12, ZNF429, HMGB1P23, RP11-749H20.3, ASPA,
RP11-384L8.2, MS4A6A, TRAPPC3L, ZNF426, CIAO2AP1, TAC4, LHFPL5, DNM1P51, POU5F2, EML6, RP11-974F13.5, AP3B2, ANKRD20A19P, INSL6, DIPK2B, CCL16, OFD1P17, SFT2D2, CD6, SPATA6L, SULT1C5P, TBC1D32, TIGD1, RP11-226E21.4, FMO5,
ERVFRD-1, B3GAT1, SLC22A25, RGSL1, TMC2, ZNF124, NDUFB9P1, SLC25A39P1, AC084290.2, GOLGA2P5, RP11-455G16.1, ZBP1, RP11-320P11.1, AC003989.4, RP11-484L7.1, NXNL2, ZNF717, ZNF385C, ANKRD36BP2, CCDC169, EFCAB3, PTPRC, ZNF268, PATE4, FGF13,
KCNV1, DIP2C-AS1, MEGF11, RP11-1J11.1, GPR137C, CTD-2554C21.2, VNN3P, BAZ2B, EYS, PCDHGB8P, ZBTB3, ZNF490, ZNF562, NRSN1, AC007327.6, AGO3, RP11-484L7.2, RP11-475E11.2, SLC60A2, ZNF568, ACSM3, RP11-124L9.2, ZNF442, RPS2P44, ANKRD30BL,
CAPS2, RP1-102G20.4, TOR1AIP2, FAM47E, RORC, MARCKSL1P2, AC008072.1, CTB-159G17.4, ZNF430, RPL17P17, ZNF557, CTCFL, ILF2P1, DUTP7, PRR13P1, ICA1L, LRIG2, RP11-386I23.1, FABP5P5, MCCD1, ODAD1, MPV17L, AC000367.1, APOL4, RP11-176H8.1,
CTD-2311M21.2, IGFL4, H2BC15, KCNE1, PPEF2, TEX9, DNAH7, ECT2L, RP11-453N18.1, IQCF3, ZNF471, COX5BP3, PLCG2, EFCAB6, RP11-47F1.1, MPPED2, ASB4, TTC34, RPL36AP48, H2AC19, RTL1, OR7E13P, AC005086.3, HMGN1P12, H4C16,
CATSPERB, H1-4, ABO, ZNF233, C4BPB, RPS16P5, ELOA3P, OR7E2P, ZSWIM1, RP11-666A8.11, H4C5, GCSAML, TAS2R9, ZNF460, RP11-272L13.4, RP13-461N9.2, TBCAP2, RP11-8L18.3, AC016549.1, DAOA, H4C2, H2AC20, ZNF780A, H2BC7, OTUD4P1,
GPR22, AP004289.2, KCNJ13, SLC24A2, PCNAP1, UHRF2P1, RP11-108A14.2, TRAJ5, FAM204CP, RP11-410C4.2, RP11-1023L17.2, MAPK9, ELOBP4, AC069213.4, ZNF546, PHF3, NOTCH2NLA, HLA-Z, AC074375.1, ZDHHC15, EPC1, OR52D1, ZNF264, SMIM5, RP3-453I5.2,
KANSL1L, RP4-777G9.1, TRAF3IP3, RAB37, FYB2, NRDE2, RIMBP3C, MRPL37P1, SHOC1, RP11-3K24.3, SRMP2, OR10AA1P, PHB1P2, ZNF121, CCDC171, PIAS2, PCCA, RP11-272L13.2, ADGB, H2AC15, RP4-728D4.3, SMG1P3, SLC25A47P1, HSBP1P1, COX6CP15,
H4C4, HLA-DPB2, PM20D1, H2BC3, SLC52A3, APLF, DYNAP, SMG1P1, ZNF670-ZNF695, GDAP2, CTD-2008O4.1, POU5F1P5, H4C3, TSPAN19, RP11-307N16.6, SUMO2P14, CCDC7, TTC16, PTEN, H1-5, STON2, HNRNPA1P76, ZBTB20, ZNF451, TBL1XR1,
RP11-277I20.2, CHP2, RP11-452D2.2, RP1-34B20.21, MARK2P8, KLHL24, TMEM236, SNX2P2, RP11-420B22.2, RP11-384B12.2, H4C6, IGHV2-5, TRPS1, INPP5B, RP11-81B10.2, SNRPGP18, SPATA31G1, PLLP, ZNF805, RP11-351O1.4, IGKV1-5, CHCHD4P5, RPS20P15, PCDHGB9P, ZNF611,
ZNF765, EML2, RPS4XP5, RP11-329J18.4, ACSM2A, RP1-27C22.1, INMT, CA1, HIPK3, IPO8P1, LCLAT1, AP000769.1, TAS2R8, CFL1P3, H3C10, BLID, KRT8P44, RP11-2J18.1, ANXA13, ATL3, NFU1P2, RP11-144O23.22, H2AC21, LINGO3, CSMD3

Transcription factor: PRDM14 (PR/SET domain 14)
